PROZ
Homo sapiens, miEAA, NPInter mature

microRNAs (23):
hsa-miR-1271-3p, hsa-miR-129-5p, hsa-miR-15b-5p, hsa-miR-16-1-3p, hsa-miR-182-3p, hsa-miR-186-3p, hsa-miR-187-3p, hsa-miR-190a-5p, hsa-miR-190b-5p, hsa-miR-195-3p, hsa-miR-205-5p, hsa-miR-329-3p, hsa-miR-330-3p, hsa-miR-342-3p, hsa-miR-362-5p, hsa-miR-423-5p, hsa-miR-424-5p, hsa-miR-497-3p, hsa-miR-503-3p, hsa-miR-613, hsa-miR-615-3p, hsa-miR-744-3p, hsa-miR-96-5p
